# negative regulation of nucleotide-binding oligomerization domain containing 1 signaling pathway

Organism: Bos taurus
Source: Gene Ontology annotations
Aspect: biological process
Evidence codes: IEA electronic annotation

Any process that stops, prevents, or reduces the frequency, rate, or extent of the nucleotide-binding oligomerization domain containing 1 (NOD1) pathway.

Genes annotated directly (1):
- TNFAIP3 (TNF alpha induced protein 3): involved in, IEA

Identifier: GO:0070429
Synonyms: negative regulation of NOD1 signaling pathway; negative regulation of nucleotide-binding oligomerization domain containing 1 signalling pathway
Parent terms: is a negative regulation of nucleotide-binding domain, leucine rich repeat containing receptor signaling pathway; is a regulation of nucleotide-binding oligomerization domain containing 1 signaling pathway
Regulates: negatively regulates nucleotide-binding oligomerization domain containing 1 signaling pathway
